Organism: Homo sapiens
Source: DGIdb

Targets (6):
- CHRM1 (cholinergic receptor muscarinic 1): inhibitor; GuideToPharmacology
- CHRM2 (cholinergic receptor muscarinic 2): inhibitor; GuideToPharmacology
- CHRM3 (cholinergic receptor muscarinic 3): inhibitor; GuideToPharmacology
- CHRM4 (cholinergic receptor muscarinic 4): inhibitor; GuideToPharmacology
- CHRM5 (cholinergic receptor muscarinic 5): inhibitor; GuideToPharmacology
- EHMT2 (euchromatic histone lysine methyltransferase 2): DTC

Compound: METHOCTRAMINE
